Organism: Homo sapiens
Source: Enrichr library Jensen DISEASES Curated 2025
Set type: genes associated with a disease
Resource: http://diseases.jensenlab.org/

Genes (9):
- SAA2 (serum amyloid A2)
- ACTB (actin beta)
- SAA1 (serum amyloid A1)
- ACTG1 (actin gamma 1)
- KRT5 (keratin 5)
- CXCR4 (C-X-C motif chemokine receptor 4)
- KRT14 (keratin 14)
- MYD88 (MYD88 innate immune signal transduction adaptor)
- KRT1 (keratin 1)

Gene list: LYMPHOMA
